Gene list: Cholera
Species: Homo sapiens
Database: Harmonizome dataset DISEASES Text-mining Gene-Disease Association Evidence Scores 2025
Description: A primary bacterial infectious disease that is described as an acute, diarrheal illness caused by infection of the intestine with the bacterium Vibrio cholerae, which is characterized by profuse watery diarrhea, vomiting, leg cramps, circulatory collapse and shock. (Human Disease Ontology, DOID_1498)
Set type: disease
Association: gene-disease associations from automated text-mining of biomedical literature
Measurement: association by text-mining

Genes (650):
CYP27A1, EGF, CD4, INS, ST8SIA2, ALB, CFTR, IFNG, STX2, STX1A, CD8A, STH, TLR4, IL10, ERVW-1, PXDNL, PXDN, IL1B, TLR5, IL6, IL4, TNF, SLC9A3, PIGR, RIC8B,
MORC1, TLR2, ARF6, GOLPH3, EMD, SLC17A6, EEF2, ITIH4, ERVFRD-1, ERV3-1, LTF, LTB, SDSL, IL2, EEF1A2, NEU1, ARF1, TGOLN2, PRSS57, EEA1, CAV1, RAD51, ART5, FURIN, IL17A,
PRKACA, PRKACG, PRKACB, RAB5A, ACE2, RAB11A, SEC61A1, TFRC, BPIFB1, ACKR2, ADCY10, IL5, SDS, ACTB, TLR9, TLR3, TGFB1, GAPDH, FLOT1, SPINK1, CLCA2, FUT2, FOS, CLCA4, TLR7,
ZNF347, CCR9, CXCL8, RAB6A, DNM2, CSF2, MYD88, CD86, RNF112, PLOD2, GOLGB1, CD80, SLC26A3, IL1A, CD209, CLCA1, GP2, MDH2, FOXP3, GUCY2D, SEL1L, AKT1, FN1, GOLGA2, GTPBP4,
VIP, ITGAE, MARK3, CCR5, GALE, CAMP, PARP10, DNAH8, HSPD1, DNAJC10, CDC42, ADPRH, LAMP1, MACROD1, TJP1, SLC17A7, ART3, CLTCL1, NOD2, ITGAX, CD40, IL13, CLTC, PTPRC, SLC32A1,
SRC, TFCP2, RHOA, MUC2, SH3GL1, SLC12A2, TLR1, SLC5A1, JUN, GUCA2B, CD44, CASP1, MADCAM1, CASP3, HBG1, CD59, ZC3HAV1, VARS1, CTRB1, OCLN, GUCY2C, IL22, CTRB2, EPS15, ATP4A,
LY96, ATP12A, IFNA1, ANXA5, ITGAM, ERBB2, HTRA1, VTI1A, IL18, HSP90AB1, LY75, NFKB1, PARP15, LY75-CD302, CDH1, FCGRT, POU4F1, HSP90AA1, SELL, SUCLG2, PARP12, CTBS, TBL1X, NPR3, STX16,
GUCA2A, IFNB1, TLR8, CD19, PACSIN2, GOLGA1, ART4, TAC1, RAI1, PARP14, NOD1, KDELR1, DEFB1, EGFR, TP53, PARP3, RBFOX3, GAD1, PDIA4, SST, ANTXR2, HSPA4, GCG, CCL20, OARD1,
PDIA3, TYRP1, CD40LG, CALML4, CANX, CALML6, CALML3, CALML5, CALM3, AMFR, DEFB4A, CLEC7A, CCL2, SLC9A2, NPLOC4, STX6, ENPEP, CD69, CALB1, HP, GFM1, ARHGAP26, DNAJB11, GOLIM4, UFD1,
MACROD2, CBS, CD248, VPS54, DERL1, MYC, ANO1, EXOC6, OPRM1, TNKS, VIPR1, PRB2, CRP, TJAP1, YOD1, JCHAIN, SYVN1, TRPT1, MAPK3, FCGR3B, CAV2, FCGR3A, TXN, B4GALNT1, CYCS,
ACKR1, CCL3, CXCL10, CCL25, LMAN1, POU4F2, VASH1, CHAT, CD83, PARG, CCL4, ESR1, KCNE3, H2BC21, PVALB, LGALS3, GLB1, AMY2B, GOSR1, SYNJ1, AMY2A, STX5, ACE, P4HB, PARP4,
CTRL, TTR, CD63, ART1, APP, RND1, PARP1, FGF2, RHO, ALDH7A1, SNX1, IGLL5, COPB1, CCR7, CA2, FFAR2, ICAM1, PPIP5K2, MUC1, NGF, CD1D, B3GALT4, GNAQ, AMPH, BDNF,
OPN4, ITPRIPL1, PRKG2, FLOT2, CA1, S100A8, THY1, UBE2G2, CD38, AMY1B, SPI1, ATAD1, IRF3, VAMP4, SCARA3, CD28, VCL, AOC3, LCK, CD207, PARP9, SYNJ2, PIK3CG, PIK3CA, SNX2,
SERPINA1, SEPTIN4, GCC2, TH, EFS, MPO, MAGEH1, CCL5, PIK3CB, IL15, PIK3CD, OS9, CTNNB1, RBPMS, NLRP3, DERL2, MBP, VCP, CREB1, A4GALT, PRF1, GNAO1, NEU3, TACR1, BCL2,
FCGR2B, PARP2, STAT3, WDR7, SLCO6A1, EZR, KNG1, TBX21, GAD2, PRNP, PARP11, LSR, CLDN2, NPTN, TNFSF13B, PARP16, MAN1A1, ANTXR1, CLDN11, SIL1, RAPGEF4, CNOT1, RAPGEF3, GOLGA5, HM13,
TCF20, MYH14, CASR, HSPA8, CLDN4, WASL, ARF4, TIPARP, MTOR, CYTH1, PGLYRP1, NPC1, NLRC4, HPF1, SLC38A3, PTGS2, RBM27, SLC6A5, CHIA, VAMP3, ADCY6, KIR2DL4, M6PR, GMDS, REG3G,
VAMP2, UGCG, ERP29, CD55, ST3GAL5, ERLEC1, TMPRSS2, SYP, GPT, TPCN2, CDK2AP1, CLPX, CXCR4, IER3, MRPL58, CAVIN1, RAB4A, VDAC1, ACHE, GNA12, SYK, GATA3, POMC, BIN1, DNTT,
SH2D3A, FCGR2A, TYR, CASP8, CSF3, CTSS, SUCO, IL7, CLDN1, CXCL1, SYN1, EHD1, BCR, ANO6, GLTP, CTSA, NEU2, EHD3, CD81, FUT3, TLR6, STAT1, SLC26A5, HRH2, SLC26A6,
LTA, HLX, CALR, CFP, SH3GL3, TNKS2, TFPI, PARP6, IGF1, SI, LGALS4, HTATIP2, AMT, CTSB, CA3, VPS26A, RAPH1, VWA1, AVP, MYO5B, GYPC, CA7, NR3C2, PHGDH, TSLP,
EHD2, IFIH1, C3, EPCAM, FABP2, CCR6, DUOX2, EID1, GTPBP1, CX3CR1, OXT, FYN, SH2D3C, EDEM1, MARCHF6, SLC15A5, AHR, B3GNT5, BACE1, FCGR1A, NEURL4, CA8, TIRAP, DNAJC28, WAS,
CDH17, GPI, TRPV1, TSG101, PSMD5, HBB, CCRL2, HRAS, DEFB103A, RABIF, UBE2J1, GFAP, SIGLEC1, PIK3C3, EPRS1, LOX, HSPA5, DPH1, HCRT, STX10, IGF2R, G6PD, WARS1, GORASP2, CWC15,
FFAR3, VTI1B, CXCL13, CA6, GYPB, R3HCC1L, SCARB1, PTEN, AICDA, CXCR5, CD24, ANPEP, CALB2, RAB8A, CA5B, CXCL2, EPN1, ESPL1, CA14, TRH, RNF139, NPY, SLC9A8, VIM, GGA1,
OSTF1, CLDN7, SLC17A8, CXCR3, MAVS, HBEGF, FGD3, PPIG, PARS2, CTLA4, CLPB, NGFR, MYOM2, ATOH7, ARL1, GZMB, NTRK2, BAX, LCN2, PARP8, CA13, SLC18A3, ICAM3, ARF3, CSN3,
CXCL12, MSN, GP5, COG3, GCAT, KCNQ1, ITGB1, ASZ1, MMP9, ZAP70, ANXA8, USP1, HSP90B1, CHD7, DNAJB1, CCL11, SH3GL2, CCK, HYOU1, NEU4, GSDMD, GPLD1, DTX3L, PMCH, RDX,
DNM1, TACR2, BLZF1, AQP10, IL3, AGT, GNA13, EPYC, PPARG, ATM, ATG16L1, CHIT1, HDAC9, HAO1, CCL21, HCAR2, FUT1, CD27, PLG, IFNA2, DPP4, HSPE1, FAM20C, SLC6A14, GHITM,
ARSJ, LYN, MUC5B, CASP9, CAV3, SNAP91, CD276, LAMP2, BAG6, ARRB2, REG1B, H6PD, TMEM11, VCAM1, MTFP1, FNBP1, CHRDL1, YKT6, B3GALT5, KIAA0753, DHRS2, HLA-A, TOM1L1, CST8, ETFA
